Set: positive regulation of antigen receptor-mediated signaling pathway
Species: Homo sapiens
Database: Harmonizome dataset GO Biological Process Annotations 2023
Description: Any process that activates or increases the frequency, rate or extent of signaling pathways initiated by the cross-linking of an antigen receptor on a B- or T cell. (Gene Ontology, GO_0050857)
Link: http://amigo.geneontology.org/amigo/term/GO_0050857
Set type: biological process
Association: gene-biological process associations from curated gene annotations
Measurement: association by literature curation

Genes (21):
BCL10 CARD11 CD226 CD81 FOXP1 IKBKG KCNN4 LCK NECTIN2 NFAM1 PRKCB PRKCH PRKD2 PTPRC RAB29 RELA RPS3 SLC39A10 TESPA1 TRAT1 UXT
